Gene set: genes cancer
Species: Homo sapiens
Database: Enrichr library Enrichr Users Contributed Lists 2020
Set type: gene lists contributed by users
Resource: https://maayanlab.cloud/Enrichr

Genes (55):
MEA1, ABCA1, TAF1, CCDC62, CYP3A43, CYP2C18, DNAAF1, YLPM1, MAST4, MYCT1, SBF1, PKN1, GFRA1, SOX30, UBN1, KCNU1, ODF1, SHQ1, GYS2, PLEC, VNN1, TRIM16, MAGEE1, GREB1, PDE11A,
TRIM16L, EPHX2, MAP4, CCDC33, USP47, CYP2C9, INCENP, NOP10, SYCP2, GAR1, PSRC1, TEX19, FSIP2, SH2D4A, CYP2C19, DDX4, GRP, CYP3A5, MLH3, SPZ1, SPAG1, LIMD1, CYP1A1, DDX54, SSH1,
TAF1L, TNK2, SEMA4D, APLF, SSTR5
